GO term: phospholipid biosynthetic process
Species: Candida albicans SC5314
Database: Gene Ontology annotations
Description: The chemical reactions and pathways resulting in the formation of a phospholipid, a lipid containing phosphoric acid as a mono- or diester.
Identifier: GO:0008654
Synonyms: phospholipid anabolism; phospholipid biosynthesis; phospholipid formation; phospholipid synthesis
Parent terms: is a phospholipid metabolic process; is a lipid biosynthetic process; is a organophosphate biosynthetic process
Child terms with annotated genes: isopentenyl diphosphate biosynthetic process (5); dolichyl monophosphate biosynthetic process (5); trans, trans-farnesyl diphosphate biosynthetic process (1); glycerophospholipid biosynthetic process (67); mannosyl-inositol phosphorylceramide biosynthetic process (1); dolichol phosphate mannose biosynthetic process (1)
Aspect: biological process
Evidence codes: IBA biological aspect of ancestor; IEA electronic annotation

Genes annotated directly: acts upstream of or within, IEA (4):
SLC1, PIS1, CAALFM_C100100CA, INO1

Genes annotated directly: involved in, IBA (5):
CAALFM_C111620WA, OPI1, SCT1, CAALFM_C404180CA, SCT2

Further genes annotated to more specific terms (77):
ARV1, AYR1, AYR2, C3_03130C_A, CAALFM_C104280CA, CAALFM_C105160CA, CAALFM_C105980WA, CAALFM_C200790CA, CAALFM_C208690CA, CAALFM_C300470WA, CAALFM_C302690CA, CAALFM_C304350CA, CAALFM_C305300CA, CAALFM_C407200CA, CAALFM_C503460CA, CAALFM_C505040WA, CAALFM_C505210WA, CAALFM_C600490WA, CAALFM_C601340CA, CAALFM_C601370WA, CAALFM_C701320WA, CAALFM_C704090CA, CAALFM_CR08430WA, CDS1, CHO1,
CHO2, CWH43, DFG10, DPM1, DPM2, EPT1, ERG12, ERG20, ERG8, ERI1, FAB1, GPC1, GPI1, GPI13, GPI14, GPI15, GPI19, GPI2, GPI7, GUP1, GWT1, HAL21, HAL22, HMG1, ICE2,
IDI1, IPK2, KCS1, LPT1, MCD4, MIT1, MSS4, MUQ1, MVD, NUS1, OPI3, PCT1, PEL1, PIKA, PIKALPHA, PLD1, PSD1, PSD2, PTH1, RER2, SEC14, SMP3, SPT14, SRG1, SRT1,
STT4, VPS34
